Phenotype: prion inheritance: abnormal
Species: Saccharomyces cerevisiae S288C
Database: Saccharomyces Genome Database phenotype annotations
Description: The transmission of prions from a mother cell to a daughter cell during budding.

Genes whose perturbation gives this phenotype (1):
- ACT1 (actin): reduction of function, classical genetics, different aggregation of [PIN +], diffused small foci, "micro dots" PMID:32426863
